# Pseudoenzymes (PSENZ)

Organism: Drosophila melanogaster
Source: FlyBase gene groups

Pseudokinases (PSEUK) (40):
aln, bma, CG10738, CG11249, CG12229, CG12289, CG1271, CG1344, CG1951, CG2964, CG31183, CG3216, CG33958, CG34357, CG4041, CG42637, CG5828, CG7069, CG7335, CG7362, CG8298, CG8726, dnt, drl, Drl-2,
Gyc32E, Gyc76C, Hex-t1, Ilk, Madm, mri, Nipped-A, Obsc, PAN3, Sdr, Sps1, Stlk, trbl, Wsck, yata

Ubiquitin e2 enzyme variants (UEV) (5):
morgue, TSG101, Uev1A, CG16894, peo

Non-motor myosins (MYO-NM) (2):
dachs Mhcl

Pseudo-chitin deacetylases (PSCDA) (2):
- verm (vermiform)
- Cda4 (Chitin deacetylase-like 4)

Imaginal disc growth factors (IDGF) (6):
- Idgf1 (Imaginal disc growth factor 1)
- Idgf2 (Imaginal disc growth factor 2)
- Idgf3 (Imaginal disc growth factor 3)
- Idgf4 (Imaginal disc growth factor 4)
- Idgf5 (Imaginal disc growth factor 5)
- Idgf6 (Imaginal disc growth factor 6)

Unclassified pseudoenzymes (PSENZ-U) (70):
cry, CG4669, CG7194, CG4836, Cyp9f3, CG10116, CG7059, bwa, GNBP1, Ald2, Jarid2, CG14402, kappaB-Ras, Bdbt, CG11263, FucTC, CG34041, exu, CG6661, PGRP-SA, GstD3, PGRP-SD, GNBP2, CG14535, Yp2,
CG4988, CG6262, GABPI, Paf-AHalpha, CG7140, Pcif1, mRpL44, Adgf-E, Yp3, CG32436, FucTD, Gmppa, bgcn, FucTB, PGRP-LF, Yp1, CG32318, PGRP-LD, PGRP-LA, LBR, GstT4, Adhr, CG32445, CG14034, Hsdl2,
Sodq, Cyp6a16, AhcyL2, CG10527, CG32462, PGRP-LC, CG5103, CG10927, upSET, trsn, AhcyL1, CG7579, CG7304, ms(3)76Cc, CG10996, GNBP3, cuff, PGRP-LE, CG30103, Pgam5

Pseudophosphatases (PSEU-PP) (8):
- Sbf (SET domain binding factor)
- CG5177 (uncharacterized protein)
- IA-2 (IA-2 protein tyrosine phosphatase)
- mop (myopic)
- Pez (Pez)
- Ptp36E (Protein tyrosine phosphatase 36E)
- CG14411 (uncharacterized protein)
- CG5026 (uncharacterized protein)

Pseudo-chitinases (PSCHT) (1):
Cht12

Non-peptidase homologs (NPH) (180):
Ace, alpha-Est1, alpha-Est3, alpha-Est5, alpha-Est8, alpha-Est9, Ance-2, Ance-3, Ance-4, Ance-5, aqrs, CalpC, CG10576, CG11771, CG12869, CG13318, CG13423, CG13527, CG14088, CG14717, CG14990, CG1503, CG15046, CG15873, CG1632,
CG17242, CG17572, CG18223, CG18420, CG18477, CG18478, CG18557, CG18563, CG2059, CG2082, CG2111, CG30323, CG3088, CG3117, CG31199, CG31200, CG31205, CG31266, CG31267, CG31326, CG31780, CG31827, CG32454, CG32833, CG32834,
CG33127, CG33225, CG33460, CG33465, CG34129, CG34130, CG34171, CG34295, CG34436, CG34437, CG3505, CG40160, CG40470, CG42264, CG4259, CG42694, CG4271, CG43124, CG43125, CG4382, CG4467, CG4477, CG45002, CG4650, CG4653,
CG4793, CG4998, CG5282, CG5390, CG5397, CG6067, CG6071, CG6225, CG6337, CG6357, CG6421, CG6426, CG6429, CG7573, CG8586, CG8728, CG8738, CG8945, CG9377, CG9672, CG9673, CG9806, CG9897, CG9997, CSN6,
dre4, ec, Est-6, frma, Gli, Glt, goe, Hil, intr, Jhedup, Jheh1, Jheh2, Jheh3, kappaTry, loopin-1, mas, mmd, Nepl10, Nepl11, Nepl12, Nepl13, Nepl14, Nepl15, Nepl16, Nepl17,
Nepl18, Nepl19, Nepl20, Nepl21, Nepl3, Nepl4, Nepl5, Nepl6, Nepl7, Nepl8, Nepl9, Nlg2, Nrt, PAN2, Prosalpha1, Prosalpha1R, Prosalpha2, Prosalpha3, Prosalpha3T, Prosalpha4, Prosalpha4T1, Prosalpha4T2, Prosalpha5, Prosalpha6, Prosalpha6T,
Prosalpha7, Prosbeta3, Prosbeta4, Prosbeta4R1, Prosbeta4R2, Prosbeta6, Prosbeta7, Prp8, r, rho-5, Rpn8, S-Lap1, S-Lap2, S-Lap3, S-Lap4, S-Lap5, S-Lap7, S-Lap8, scaf, SPH93, sphe, sphinx1, sphinx2, Swim, Taf2,
Tsf1, Tsf2, Tsf3, UQCR-C2, Usp39

Identifier: FBgg0001798
Child terms with annotated genes: Pseudokinases (PSEUK) (40); Ubiquitin e2 enzyme variants (UEV) (5); Non-motor myosins (MYO-NM) (2); Pseudo-chitin deacetylases (PSCDA) (2); Imaginal disc growth factors (IDGF) (6); Unclassified pseudoenzymes (PSENZ-U) (70); Pseudophosphatases (PSEU-PP) (8); Pseudo-chitinases (PSCHT) (1); Non-peptidase homologs (NPH) (180)
